Organism: Xenopus laevis
Source: Alliance of Genome Resources disease annotations
Evidence codes: IEA electronic annotation

Associated genes (1):
- tsen54.L (tRNA splicing endonuclease subunit 54 L homeolog): implicated via orthology, IEA based on TSEN54 (Hsa)

Disease: pontocerebellar hypoplasia type 2A
A severe pontocerebellar hypoplasia that is characterized by progressive microcephaly, chorea, epilepsy and hyperreflexia, has material basis in autosomal recessive inheritance of mutation in the TSEN54 gene.
Identifier: DOID:0060267
Synonyms: PCH2A; pontocerebellar hypoplasia with progressive cerebral atrophy; Volendam neurodegenerative disease
Parent terms: is a autosomal recessive disease; is a pontocerebellar hypoplasia type 2
